Organism: Mus musculus
Source: Enrichr library MGI Mammalian Phenotype 2017
Set type: genes associated with a phenotype

Genes (16):
Agtr2, Sh3pxd2b, Ryr2, Pmm2, Pdlim3, Men1, Kdm6a, Myl2, Opa3, Jup, Txnrd2, Efna1, Cav1, Ppp2r5c, Hoxb4, Mylk3

Gene set: MP:0010725 thin interventricular septum
